Organism: Homo sapiens
Source: Enrichr library Enrichr Users Contributed Lists 2020
Set type: gene lists contributed by users
Resource: https://maayanlab.cloud/Enrichr

Genes (753):
ID2, COX6A1, NOS2, GNB2, TPT1P8, FAU, TXNIP, P4HB, VIM, TFEC, TTR, DUSP1, S100A14, DBI, HSPA5, CXCL5, LMNA, TUBB4B, TLR2, MAP1LC3B, HNRNPK, HMGA1, CD63, MYO1G, EDAR,
TUBA1B, SLC35F2, JUN, HSPB1, SERBP1, CD14, SET, JUNB, ID1, ENKUR, TM9SF3, PIGR, GLUD1, FAM3C, EZR, SLPI, RSPO2, PAICS, GNAS, HSPD1, PTPRB, SDCBP, COL6A1, TFF3, SPA17,
NUCLEOLIN, IL17A, CXCL17, IER2, TRAM1L1, NEDD4, HPR, KRTAP17-1, NRK, YWHAG, CD72, FAM222A, SPP1, SMARCA1, TAGLN, HNRNPA2B1, TMEM245, LTF, SPINT2, CHSY3, ATP6V1G1, LYVE1, S100A16, KRT7, HNRNPC,
CLDN3, C1QB, EIF1, GCLC, GSTO1, WFDC2, FABP5P3, GPR4, MYL12B, DLK1, TUBA1C, HSPA1B, PTPRF, CYBA, CREG2, HBEGF, AQP1, KRT8, CP, CENPE, FXYD3, TDO2, EGR1, RACK1, S100A10,
CTSH, KCNJ6, ARPC1B, RTL8C, ADAMTS8, DMBT1, SLC30A10, ID3, CD164, FOS, IFITM5, GSN, FABP5, ARPC2, RAN, PTGS2, APLP2, HSD3B2, TMED2, PRSS22, GIMAP6, CERS2, CLDN18, SLURP2, CEACAM1,
TPPP3, BCAS2, MYL12A, IER5, BMP4, GPX4, CTSC, CCL4L1, UBE2D3, PAM, HSP90B1, BGN, TRIB1, SNRPG, CEACAM6, HSP90AA1, CEBPA, PTP4A2, YWHAB, PLPP1, HNF4G, LGALS4, IL23A, DSCAM, UBB,
CDH5, HECTD2, S100A8, CXCL2, PRKCB, ALDH1A1, CCND1, CALR, EEF1A1P5, TYROBP, CYBB, IGFBP3, COX6B1, LYPD2, TOPAZ1, TMBIM6, PLG, CCNO, HIP1R, KRT14, AHNAK, IFITM1, PCP4L1, KIF5B, MMP12,
NME1-NME2, EMP1, SERPINE1, NME2P1, NFKBIA, TMSB10, SELENBP1, KLF4, TMEM176B, HMGA2, PCBP2, PABPC1, RBP4, YBX1, CAPN15, GLUL, AQP4, OLFM1, TDRD6, MDH1B, HOXA13, HVCN1, SCGB1A1, GNB1, HSP90AB3P,
TMEM92, SLC34A2, QSOX1, RDH10, NDUFA2, CAMP, ELF3, CD34, EIF4G2, KRT19, TNFRSF12A, FAM107B, RNASE4, HNRNPA3, FGF10, NRN1, COX4I1, CLEC4E, TMEM179, TM4SF1, PHLDA1, CD248, SPARC, MRFAP1L1, COX5B,
DRAM1, EIF5AL1, PSAP, SERPINB2, PTGR1, LAMP1, ANXA2, GRIN3B, ALDH1A3, CTNNB1, ARF1, LAIR1, HILPDA, PNRC1, DNAJB1, CHRNA10, LDHA, GNG5, ABCA3, GKN2, ALDH2, FBLN2, FOSB, VAMP8, BTF3,
CD177, ACTB, OPN4, UCHL1, KCNS2, AHCYL2, COX6C, PBX1, GABARAP, CALM1, EMD, EEF1B2, GOLM1, ANXA1, TRPC3, FBXL16, UBA52, MRFAP1, RHOA, ALDH1B1, ITGB7, CLU, BTG1, MYL6, TOMT,
SP5, NIP7, CCND2, NPC2, EIF4B, PLXNB2, NR4A1, HNRNPF, CALM2, MEFV, ACSL5, CTSB, IGFBP7, ITIH4, SRRM3, CTTN, MCL1, CHCHD2, CFAP184, MTURN, AMIGO2, CASP4, RGS22, SERP1, POR,
DDI1, PYY3, NME5, SFTPC, SEM1, EXOSC2, IL1RN, BTG2, ANXA5, CYB5A, HDC, ANXA2P2, PABPC3, MEG3, CDKN2A, PPP1CB, DDX4, CD74, MMP20, FAM89A, NPY, BRI3, KCNE4, TPM4, ANKRD53,
COX5A, PTCHD3, SFTPB, FN1, CYSTM1, PSG6, RABGGTA, SLC12A2, LAIR2, MORF4L1, ELOB, JCHAIN, NR1I3, METTL4, CCL5, CTSE, EIF3H, MANF, PCBP1, ZFP36L1, LPL, DYNLL1, NPM1, CLDN7, PRR13,
ALOX5AP, COL1A1, HINT1, TEX47, CDC42, RAB27A, TSPAN8, S100A6, LIF, GPRC5A, KRT18, PSCA, FOXQ1, ZFAND5, TSPO, LRG1, NEU2, LAPTM4A, ME3, TPI1, PDIA6, ENO1, ZFP36, PHKG1, FFAR4,
UBE2I, LY6D, CEBPB, NKAIN3, TFF1, PTMA, ADAMTSL3, GSTM1, SPRR1A, PRNP, DAPL1, CEACAM7, AQP5, LCN2, LMO7, CLIC1, AKR1A1, DAZAP2, TFF2, BRD2, FAM124A, MYBPC3, JUND, DUSP5, PDK4,
CTNND1, DCLK2, CLEC7A, C1QC, EEF1A1, UQCRH, HP, S100A1, FTH1, MMP13, IQGAP1, RHOB, ONECUT2, GABRG2, LEP, PPIB, CHCHD2P9, TNC, TUBB2B, RGCC, KLF5, CRIP1, LRRC23, ATP2B1, GSTM5,
PLAC8, GNG5B, MSN, PLVAP, GSR, MZB1, CCL18, MEIG1, SLITRK6, YBX3, EIF4A1, COX8A, BSG, RPN1, SELENOK, COL1A2, THBS1, FBLN1, VDAC2, RBMS1, PROCR, JHY, FGF14, CYP7A1, ANXA3,
ERRFI1, BNIP3, AIF1, AGR2, CCDC146, CEACAM5, MAL2, S100G, RTL8A, POSTN, PYY, NACA, SELENOF, CTSS, SCGB1C1, MAT2A, ELN, UCP3, TSPAN1, ITGAX, COX7C, PSG8, PSG7, CCL3, GADD45A,
FAM186A, HNRNPCL4, F11R, ANXA10, F3, APOE, SRGN, IFITM3, CCL4, SERF2, THUMPD2, CPE, GPX3, PGAM1, HSPA1A, SNRPGP15, PDYN, CSRP1, ARF4, SCGB1C2, FNDC1, HSD3B1, FKBP4, PSG3, PFN1,
IFRD1, AREG, DNAJA1, CDH1, MIF, TC2N, SAT1, CDHR3, MEGF9, FCER1G, NFATC4, TCF21, SERINC3, AXL, MGP, TNFAIP2, IZUMO1R, PMEPA1, A4GALT, CTNNA1, ATP1A1, RHBG, HSPA8, OAZ1, SNX32,
B2M, SEC14L3, FKBP1A, FLNA, ITGA6, SBK2, IFITM2, KRT20, CXCL1, PKM, AGER, ST8SIA6, IL1R2, AWAT1, EPHA2, MRC1, ATP6V0D2, CYBRD1, KLF6, AGR3, AR, LY6E, NAPSA, GLUD2, FAR1,
GPLD1, FABP12, SPARCL1, MAP1LC3B2, ITGB1, DNTT, BMP6, PTP4A1, LAPTM5, CYB5R3, PMAIP1, KLF2, TPT1, RCAN2, IRAK1, RAC1, SAP18, ALDOA, PPIA, WASF3, SOX4, MMP9, CD36, MAFF, GABRD,
PSG1, GAPT, TAGLN2, DPEP1, SOCS2, DUSP6, MARCO, ARF6, CTSL, ATF4, CD44, NDRG1, SLC2A14, EEF2, SMIM5, CSDE1, TMEM59, CCL20, CRCT1, ACTG1, SQSTM1, MPEG1, SLC38A2, FFAR2, CEP72,
DSTN, TBX4, CD2, PSG9, SLC26A2, HNRNPCL1, CCL17, EPCAM, MGST3, ACTN1, DAW1, DDX5, SELENOP, ACTR3, GPX1, TMSB4X, VMP1, YWHAE, CCM2L, CCDC33, HSP90AB1, CD79A, THRSP, HNRNPAB, SDC1,
C1QA, HSP90B2P, S100A11, SLC25A3, SLC6A4, UBC, MKX, EIF5A, ARC, PIM1, CXCL6, HSP90AA4P, DCN, EDN1, ATP1B1, RSRP1, ARSG, LGALS1, CRYAA, CSF2, BOLL, PLET1, PRDX1, NOX1, SGMS2,
CASP5, PTMS, BRINP2, CCL3L1, SOD1, BASP1, PRDX6, EEF1G, LGALS3BP, LARS2, PLA1A, ME1, GABRA2, MGST1, YWHAZ, LRTOMT, IER3, CCL3L3, CTSV, NDNF, SALL3, CD83, ANKRD34B, CAPZB, PTPRN,
KIF3A, VEGFA, CDKN1C, CCL4L2, RFK, TSC22D1, PSG4, IL2RB, PRSS23, VPS8, PPP2CA, ATF3, TPM1, ITIH1, CXCL3, HNRNPU, PARM1, CITED2, HMGB1, SLC2A3, ITM2B, SLC4A4, HNRNPCL2, CTSD, TRPT1,
CLDN4, SETSIP, HSPE1, UPK1B, NME2, UGDH, ST6GALNAC5, BNIP3L, PGAM4, GPR143, CD81, PGK1, CD9, FABP1, FKBP1C, COXFA4, ATP6V0C, COL3A1, HES1, F2R, FASN, IL1B, CSTB, SFTPD, NUPR1,
PLAT, STXBP2, PEBP1, GHITM, SLC39A4, LGALS3, SFTPA2, CDKN1A, COX7A2L, HAVCR2, S100A9, MUC1, HSPA9, NFE2L2, SUMO2, TCEAL9, CAPN13, RTL8B, UQCRHL, MYL3, RSAD2, HDGF, IGFBP4, SFTPA1, CCDC92B,
CRIP2, CFL1, ZBTB3

Gene list: 1000 murine c10
